# abducens motor nucleus

Organism: Mus musculus (genes given as human orthologs)
Source: Harmonizome dataset Allen Brain Atlas Adult Mouse Brain Tissue Gene Expression Profiles
Set type: tissue
Association: gene-tissue associations by differential expression of gene across tissues
Measurement: gene expression by in situ hybridization

High expression (1009):
ITGA2, PARD6G, CAPZA3, GHRH, TRMU, PRXL2B, CPAP, AICDA, HAPLN2, GALR2, SNRPD3, LATS1, REL, TPPP2, FTMT, SERAC1, OTX1, BCL2L14, CACTIN, EIF2B3, CSTA, KIF13B, FASTK, MAST4, OFD1,
ARTN, ZFX, ANKRD28, WDR37, ACTB, TMC2, MYRF, CRAMP1, APOBR, SLC35B1, FAN1, ADPRH, LTA4H, COG5, CHRNA1, ERMARD, LYRM4, ATP8B1, ITPR2, ONECUT2, ADH5, MRPL22, DCAF11, ARFGEF2, SLURP1,
CEBPG, PLAAT5, NINL, GABPA, GALNTL5, IL4, SLU7, DARS2, FAM227A, TSPAN32, PCDHGA3, ELAPOR2, PRAM1, IL7R, MINAR1, MBTPS2, TTI2, TFR2, CYP2S1, ELOVL1, GAS2L1, PKD2L1, HPX, RHOT1, SDAD1,
TBC1D2B, FBXO33, ZNF276, ZNF398, KLHL26, ESRRB, BIN3, TMEM260, TAS2R7, MED19, TYW3, GAB1, SENP8, EVA1B, TADA2B, CCDC61, LINGO4, NAPSA, UTP15, LEPROTL1, ENPP4, SLC24A1, LCN9, MPC1, DIP2C,
SYCP2, FASTKD1, MYH7, TAF7L, PLAC8, SLC25A5, NSUN6, JAM3, DMAC2L, S100B, TLL1, HNF1A, APCS, SCAP, SPMAP2, USP49, APLP1, MIP, CCR4, BYSL, ANKRD34A, ADAMTS7, RHAG, IQCH, SPTLC2,
CLASP2, SKP2, POLH, DMBX1, NOL7, KLF6, GPR37, MCTS1, OR8D4, JHY, EMC10, EIF2AK1, TALDO1, AURKA, ITGAD, LMOD2, IL33, PHLPP1, PHGDH, HMGB4, NMRK1, ADIPOR2, PRDM10, IGF1, EIF3J,
KCNE3, CCDC97, EIF2S3, AARD, PRR5L, C1GALT1C1, APBA3, PBDC1, FAM81B, FEZ1, DAPK3, MGAT4B, PDE6D, PPIP5K2, ZFP2, USP54, NDE1, NME5, IFNGR1, RIGI, COA4, TFPI, ABHD8, XIRP1, NPHP3,
CSF1, BEND3, SLC2A2, ARMCX5, PPFIA1, ZNF112, AARS1, PLP1, CCDC6, FGFRL1, TM2D3, CFAP221, TAAR5, MRPL35, PIK3C2G, COL19A1, PTCD3, PDE7A, TSHB, REM1, HMX3, VWA8, S100A16, PRSS38, PARG,
SYDE2, EIF4EBP3, POU2AF1, RMDN2, GKAP1, DCLRE1C, AMER1, ART3, RMND5A, PADI1, PPP1R14A, IBTK, RBL2, LEPROT, DCDC1, MICB, FAM162A, ISCA2, CKAP2L, BOLA1, BHMT2, PLEKHH1, SEC23A, CYTH2, CCDC116,
TMEM67, CLK2, ELF4, POU2AF3, ZSCAN30, EGFL8, DTX3, CGAS, TEX44, KRT40, RAB29, GJB1, AOC2, GLYAT, RIDA, CCDC184, RIC3, PNPLA5, SPTSSA, CDC50B, TASL, TSKU, CYP7A1, MINPP1, MYO1D,
AP3S2, DENND3, ADAMTSL2, UGCG, TUBGCP4, PADI4, CRYAB, MFN2, PSEN1, CATSPER2, ZBTB14, MBD4, SH3RF3, SAP30L, GREB1L, PNPO, PHB1, SAR1B, EDIL3, ZNF879, CAVIN4, NDRG1, PC, EMD, PRPF40B,
SCRN3, TSSC4, ALDH1A3, FA2H, ADSS2, TJAP1, CDCA7, RAD50, LRP2BP, TPT1, DNAAF9, THUMPD2, UBE2V2, PDZD7, BCL2L1, TPGS2, SMIM23, BPGM, OR4N5, KANSL1L, CHURC1, ZBTB1, TMTC3, BMP8A, MINDY1,
CLEC4D, NDST2, ATP1B4, PIK3CA, LRRC8C, TSTD2, MAFK, P4HTM, ZCWPW1, BPNT1, CTRL, SENP5, PRDM14, RAB22A, AGAP3, ATP2B3, UBQLN1, SLC25A10, FAM53C, TBC1D25, WDR20, PPY, NT5C3A, STAG3, RNF6,
CSGALNACT2, TTC39A, SERPIND1, VEPH1, IGF2R, MRPS15, TRPV1, PIK3AP1, RRAGC, OLIG3, ALKBH2, PPP2R1A, CYTL1, ADCY3, RNF128, AP2M1, ERVFRD-1, LIN9, SMTNL2, STC2, ZNF786, YJU2B, ZNF397, KLK7, ADSS1,
IFNE, BIVM, CPEB3, POLR2M, MB, SALL3, CCDC39, HYAL2, RNF217, SIRT2, WDR41, RASGRP3, FAF2, TRIP11, MOV10L1, TMEM54, GCC1, CCNO, RAG2, TRIM8, MASTL, DSC2, VCPIP1, ISG20, BOD1,
ATF4, ERAP1, DNAJC5B, PYCR3, HAPSTR1, GIMAP4, PSME3IP1, SLC18A3, SERPINB8, CXCL3, CSTB, SPAST, RFXANK, UCP3, RB1CC1, C20orf141, YARS1, KDM2A, RGS5, DNAJC27, WASHC5, SNTA1, RPL17, AGR3, LYPD4,
ADGRG4, MOBP, OSBPL7, BLVRA, C16orf95, MRGPRG, LNX1, SLC38A10, TOR1AIP1, SAMD15, RAVER1, SLC38A12, TM9SF4, PEX16, SOX10, NRBP1, PCDHB1, ABCC2, SOX13, DNAJC5G, SELENOI, MMACHC, TRAF3, CCDC38, GFRAL,
NRF1, MIS18BP1, ST18, ENPP6, MRPL4, CLEC5A, FBXL7, TMEM52B, EPS15L1, SNX32, KLHDC9, CCNH, COX19, GNS, NUDT22, ZNF704, COA3, PSMA6, ZNF174, APOB, TSC22D3, SLCO3A1, TMEM253, MRPS9, DDX11,
NFATC3, PRELID3A, P2RY13, SLC25A12, PNMA5, CR2, RP1, QNG1, C20orf173, SNRPN, LGALS1, INO80D, RAPGEF6, CPEB2, NACC1, MFSD12, NLRC4, PHF20, CLDN14, SSBP3, ZSCAN29, CTNNA3, GPHN, ZNF641, UBE2N,
RTRAF, HLX, KCNH2, RBMS1, DYTN, SLC6A9, KCNS3, GMPS, BICRA, CD320, P2RX5, ABTB1, HS6ST3, ZNF622, HAS3, POLG, WDR75, CMTM5, RECQL4, RABEP2, ABCA13, SECISBP2L, UNC5B, PIGX, TFAP2C,
COPS7A, SNN, SOWAHB, PITPNM3, VSIG10, KLC4, PPA1, TMEM165, TBATA, MKKS, SPATA20, SNX27, GDF15, SRI, MAP2K6, CD80, CYP4F2, MAP1LC3B, FANCD2OS, GSN, POFUT2, ZNF665, AVPR2, NOBOX, MTRFR,
KIAA0930, HOXC13, NDUFA1, GNRHR, C9orf72, TRAPPC8, COPRS, PI4K2A, XTBD1, GALC, ATPSCKMT, GARS1, ZNF251, FCHO2, AGRN, CCT7, XKR5, EPPIN, OSBPL9, PRPS1L1, SPATS1, NDUFA6, DHX35, SNAP23, LRRC47,
CANT1, SLC2A1, RASA2, KRT26, GFRA3, PSAPL1, SIN3A, ZNRD2, THOC5, EHMT2, IMPA1, RRAS, PADI2, GPC2, CHDH, NODAL, ANLN, IDUA, BCL10, TDO2, KAT8, TARM1, SYPL1, MAP1LC3A, CHD6,
PGAP4, TPO, EIF5A, GEMIN7, ZNRF4, PEBP4, AWAT1, HSD17B14, AKAP11, MCF2, GUCY1A2, FTO, ATP5MG, TMC1, STK3, PSMA7, NR2C2, LOC102288414, TMC4, FTSJ3, CLDN22, AZGP1, RHOA, MTREX, CNTNAP2,
XPO4, PYGO1, COG6, SLCO2A1, RNASE2, EMP2, DYNC1H1, PCYT1A, NDUFB6, PLEKHM1, PSMC6, ADAMTSL4, PRDM2, BIN1, G6PC3, KLK6, AGTPBP1, WASHC4, KIDINS220, DRC10, KIF17, TMEM175, SACK1D, ASCC3, NUDT15,
SCNN1G, NMRK2, TCHP, QRICH2, ZFP3, AGPAT4, PDE3A, PLIN3, DNAJC25, AGPAT3, NCKAP1, PTCRA, MICOS10, TEDC2, EMILIN3, SRP68, TLN1, FDXACB1, TRIM71, SRP54, CELSR1, PSME3, MYH10, CIMAP1A, RNF13,
MYB, PRKN, FAM124B, PRKRA, DDX3X, HCN2, ACHE, ACTR10, TTC24, C10orf88, PRODH2, ADAMTS17, SGO1, VDAC3, PPFIBP2, KNSTRN, MAPK12, SNX6, OR6A2, TBC1D9B, GPR160, NT5DC3, MAD1L1, ACLY, TSPAN17,
CCDC138, TCF19, CCDC106, UBE3C, MED18, C1QB, MED8, C1orf115, XRRA1, SYT3, CYP1A1, RBBP5, FIG4, NKIRAS2, CDC16, CATSPERZ, OVCA2, CDC42BPG, MAG, ESPL1, SUPT5H, ASB1, GATM, FGF19, MOCS2,
RASA1, SLC22A15, RALGPS1, TMEM192, IFNK, IFT43, GSTM2, LYPD3, PIGV, BBC3, GPX2, NEIL1, ABCC8, TC2N, KRT75, PACS2, TAFAZZIN, PINX1, SLC25A40, TSSK3, BRF2, WWOX, UBXN1, PSMF1, ZFP91,
LRRC27, HOPX, CIAO1, LNPK, DERL3, LIPT2, FNDC5, GINS1, TBX21, CCDC137, ITGA6, VEGFB, DIP2A, PACRG, CLPS, LSM14B, PLEKHG3, APOL2, LOC100505478, RTF1, BACE2, TEX2, CLASP1, TMPRSS5, VSX2,
FGF4, NPDC1, B3GALT5, RBM12B, EHF, NSD2, CBX8, SIAE, MS4A5, TTC7A, PEX5L, GORASP2, EVX1, IDH3B, ZNF48, TAS1R2, SEPTIN14, CEP57, RHBDD3, SCAPER, CATSPER1, TJP3, ANGPT1, RINT1, GLYR1,
PGGHG, DSE, DENND5A, GREM2, MAEA, PELO, FOXA3, QPRT, YWHAE, COPS3, RAB11A, CD55, KLHDC10, MID1, ACTN2, HMX1, HSP90AB1, C4orf51, CD83, TNN, IFT81, DHRS1, TTBK2, ADORA3, ZNF280C,
STXBP1, CLPTM1, SMIM12, UBE2J1, KRT17, ZCCHC17, KYAT3, GBX1, BRCC3, TMCO1, PRORP, FMNL3, SLC39A9, PRPH2, DAAM1, PDSS2, GLRX3, KLB, SDR39U1, TMEM89, ZC3H11D, SKIC3, EFCAB14, LDHD, ETNK2,
PRIM1, SAE1, PPP2R5E, B4GALNT2, COLGALT1, DECR2, QKI, KNL1, PARP16, CUL5, HSPA4L, NDUFA5, NUDT14, NFYA, ARV1, PRPF4, TAF1B, PTPN20, DENND2C, FRMD4B, ABLIM2, TRIM21, MID2, STPG4, ZFYVE9,
MRGPRX2, CYP2U1, RNF151, UBQLN3, APOO, POLD4, DNA2, NIF3L1, CPD, ZNF217, EPB41L3, UAP1, HK1, RAF1, MAP3K4, ERGIC1, SLC16A6, NHLH1, HP, KRT16, RXFP1, KCNH8, SPRYD7, ERAL1, PTPRCAP,
UTP14A, NOX3, TTC21B, COMMD9, PBRM1, GGPS1, SETX, CEP162, MYCT1, MOG, MMP19, CLCN2, CD3E, BCAT1, TOM1L2, CA2, GPRIN2, CERS2, DMP1, MRPS11, BNIPL, TPST2, MCM9, VPS52, AKR1B1,
ELOVL5, PLIN4, ASPM, FNTB, CLDN11, ADAM9, NUS1, BCL2, TMEM135, TRAPPC3, COA8, HSPD1, SEMA3D, EGLN1, TBC1D15, FAM170A, RNF168, GAN, RBM18, TNFSF13B, TRIM63, DMAC2, ABHD17A, CEP72, PDE3B,
GLRB, TMEM60, TAGLN2, PHYKPL, PARD6B, BTD, HOXB13, FRS3, MAB21L2, TAS2R39, ZNF106, MCRIP1, PSMC1, KARS1, IRAK1, SHE, HJURP, SLFN5, OR1J1, RUVBL1, PARPBP, GPSM3, MAP2K7, CUEDC2, NRG3,
MAP2K3, TTBK1, TMT1A, ALOX5, LEMD3, CLOCK, TMEM250, ANKRD34B, PAPPA, ANKRD13D, RNF41, GRSF1, PLCD4, SACK1C, OSGEPL1, GLUL, NOC3L, SLC4A8, SYCE2, SUDS3, PTK6, PTTG1IP, ALDH1B1, RNF208, AGBL2,
SLC25A17, IL5, AANAT, LAPTM4B, SLC35A5, KIF23, SPINT4, PHETA2, COMMD8, MSH5, FTH1, CLEC12B, MTRR, KLHL34, DYDC2, SLCO2B1, PYGM, OMD, ALDH3A1, PFKFB2, COG3, MROH7, PLXNA3, KCNJ10, COPS5,
BSDC1, ARHGEF1, ZC3H12C, AIFM2, PHB2, HSPBAP1, RORC, FNBP1, TRMT112

Low expression (584):
BIK, TM9SF1, NATD1, MMP1, NETO2, EDARADD, WDR64, MTG2, SYTL4, RPTN, GDF6, ICOS, POMGNT1, MFAP5, KLK12, PDK1, GAL3ST3, PAN3, AP1S2, FGD6, CORO1A, GUSB, XRCC4, OR4B1, MYNN,
CCDC59, BHLHA9, NAA35, AREG, MPIG6B, C19orf25, CYRIA, COL7A1, DDX54, TBPL1, TLCD4, CXCL17, PLEKHF1, SGCE, MPP3, MEI4, CYP2C9, LAP3, CSTPP1, DHX33, TMEM88, GALNT18, CALML4, TASOR, C16orf46,
SCN3A, C3orf70, CA4, UTP4, CELF3, IRF5, LRRC2, ITM2C, TRAM1, MFAP3, MPV17L, AP3M2, KLK10, WDR38, SPMIP8, GIN1, CACNG3, CDCA5, OR1Q1, PLA2G3, SDS, TSLIG2, XPO1, MRI1, NSMCE4A,
SLC46A1, KCNU1, MAP10, ERLEC1, SLC38A5, SOCS6, TRAF1, BPTF, PPP1R17, IL16, MAIP1, GTF2E2, PRR23A, NAT14, CUL7, SHISA5, OSBPL10, GLIPR1L2, NAA15, XKR4, MAJIN, HOOK1, ST8SIA2, LDB2, RSF1,
FNDC7, IGFBP5, GARIN5B, PCSK5, MACC1, AP1S3, GDPGP1, SORCS2, FOXO1, FAM89A, RAP1B, CENPT, RIPK1, SLC51B, TENT4B, TTC13, ATXN1, RGMB, ARHGEF18, AADAT, BTBD9, SSC5D, SPRY4, RAPGEFL1, SETDB2,
RRP9, KRT15, SPTLC1, CIC, TMEM164, LRFN4, INTS13, HMGCR, MELTF, C1orf56, ALPL, TIMM17B, HEBP1, MEF2D, NTMT1, CTXN1, FRMD6, SCN5A, SDHAF2, HSD3B7, CHST4, NPFFR2, CINP, SP7, POLR1D,
PCDH20, PCDHGB3, LMO2, SEC61A1, PIK3R6, PROZ, FGFR4, ICAM2, TPD52, EYA1, DDX39B, RIPOR2, CNGA2, TBC1D10A, LOC728637, SLC25A41, CZIB, MCOLN2, SAA2-SAA4, EIF4EBP2, NABP2, FYB2, ITPRIPL1, CXCR3, SLITRK5,
ZNF14, THYN1, RSL24D1, AGPAT1, THOC2, WBP11, NCKAP1L, PLA2G10, SCAI, RNPC3, SSH1, FRMPD2, UNC13B, SLC28A1, ERBB2, STK32C, NIBAN2, CPT1B, RGS14, SI, ANGEL1, TMEM132D, CDK5R1, SYNGAP1, LRG1,
EFCAB7, GRIK3, PTPN13, USP15, SLC66A2, RASSF9, F2RL1, PPP1R3C, FAM32A, LYPD1, RS1, KIT, NCAN, PLCG1, KLK5, HES5, POLR2D, DIS3L2, VSIG4, LPAR2, BKGD, SOBP, TMEM150B, H2AC25, CAMK2B,
MXRA8, USP6NL, ZFAND3, DCPS, KCTD13, CDK7, SNX11, CRISPLD2, EFHB, POLE2, METTL22, SLC43A3, GET4, ARFGAP1, KDELR1, XRCC1, UNC45A, SIL1, COL1A2, HLTF, PIWIL2, DIDO1, NUP88, LIPG, GTSF1,
RETSAT, TMC3, EIF4E3, B3GNT3, SARNP, TICAM1, MOXD1, REEP2, MTERF4, RBM4B, KANSL1, LCMT1, USP30, DDOST, AADAC, MFAP2, FAM110A, SMTNL1, HTRA3, ELMO2, ZMAT1, STAT5B, PPP6R1, TWSG1, C5orf47,
TMEM213, ERRFI1, MAT2A, EDAR, LUM, DYNLT1, NHLRC3, SDC4, POGK, PSMB5, COA5, SPIC, CNFN, PIKFYVE, PHTF2, TMEM100, EMILIN1, ST8SIA6, NCSTN, DIABLO, MATCAP1, CNOT4, ATF7IP, FOXH1, SLC35D3,
KMO, CCAR1, TINAGL1, PRND, UBTF, FAM133B, APOH, LOC152586, NCF2, PDE6A, MRPL38, CENPB, NOP16, ZNF706, COL23A1, TCEAL7, TM4SF4, CEP290, BRINP1, CPS1, TPGS1, OR7C2, INO80, OR4Q3, ASRGL1,
TIMP2, KIF2C, DCST1, DNAJB5, HHIPL2, B2M, LYRM2, TM4SF1, RPE, KCNMB1, LHFPL4, MMP2, CCL21, CD47, MYBPH, DISC1, ASIC2, SIKE1, SBNO2, MCUR1, MATN4, CFAP90, RETREG1, MPLKIP, GPX7,
CEBPD, SSR3, PSD3, MICAL1, POLR3H, RAC1, SUSD6, EPN2, FAM120A, EIF4B, MB21D2, GPR132, MORC1, EXOC3L4, SERPINA10, NRROS, ANO2, ITLN1, DHRS11, PLXNA2, CD28, BAZ1B, HEY2, CDX1, STIM1,
TRIM60, MYOZ1, DNASE2B, ICAM5, CD79A, GPC3, ETV4, LOXL4, MON1B, ARHGAP45, ROR1, WFDC2, LRRC56, EGR3, FGD2, RSU1, CTPS2, NMI, C5orf52, ARHGDIA, A4GNT, GPI, FAM161B, LSM2, TIMMDC1,
BCL2L11, NCBP1, APOBEC4, FBXO47, KALRN, OSGEP, PAH, SCLY, GTSF1L, TAOK1, TNFRSF17, ADGRB3, FABP6, TIA1, NMD3, PCDHB3, TPM3, LACTB2, ITPKA, BTBD3, ZFP36, RLBP1, HIGD1C, GLP2R, DDIT4,
BTBD8, GALR3, MMD, SCAMP2, LILRA5, UBALD1, PSMA1, E2F7, SPAM1, ATR, SOX30, SPHKAP, TP53I11, KCNH5, SPP2, ADRA2C, MEDAG, CILK1, CD200R1L, C1RL, HARS2, RASSF10, CEBPE, FOXS1, OR5AR1,
TEP1, SSTR4, PLEKHA1, SETD3, MECP2, LOC728763, INMT, C9orf78, RPH3AL, CYB561A3, GPR39, TWF1, ZNF335, DCAF7, CHTF8, LCN12, ACTRT2, LRRC32, PRDX6, RCN3, SLC2A8, PITPNM2, FBN2, ASXL3, ZNF296,
STARD8, PPFIA2, PFKP, PLXNC1, RGL1, MARK3, CD38, NARF, VRK2, CFAP119, NAAA, ST6GALNAC6, STAC, HOOK2, CLIC3, HABP2, CTNND2, ACTL9, WSB2, PDZD11, IFRD1, FADD, STXBP5, MROH6, CIB4,
MAFF, PRKCG, SH3TC2, MGAT1, NME3, U2AF2, LEFTY1, LRRC26, DUSP26, SLC3A1, BRD3, SLC33A2, MCCC2, RNF25, RBP3, ISM1, PIWIL4, EAF2, ORC2, CAMK2A, KY, DHFR, FBN1, CFAP107, RGS9,
AMOTL1, FKBP1A, SEPTIN1, ARL13B, LTV1, GNB1, TTC8, ARNT, TMEM116, MYEF2, RETN, GGA1, PLEK2, ZBTB44, RFC5, FAM131A, CITED2, MSC, EVPL, PRSS16, STK40, IRF2BPL, TMC8, ANKDD1B, TKT,
CNNM4, TOMM6, DALRD3, ESRP2, LUC7L3, AIDA, ZC3H12B, CEACAM19, CTNND1, SARDH, DPF3, HMG20A, BCCIP, BRMS1, FAM167B, IL17B, CFAP206, TAS1R1, CLPSL2, SLAMF6, ROM1, BNIP2, UBE2I, OR1B1, LYRM9,
HNRNPDL, OR5I1, RBKS, LHX6, HEG1, PDS5B, GRIN2B, RASGEF1A, METAP2
